nuclear inner membrane organization
Nakaseomyces glabratus CBS 138, Gene Ontology annotations

A process that is carried out at the cellular level which results in the assembly, arrangement of constituent parts, or disassembly of the nuclear inner membrane.

Identifier: GO:0071765
Synonyms: nuclear inner membrane organisation
Parent terms: is a nuclear membrane organization
Aspect: biological process
Evidence codes: IEA electronic annotation

Genes annotated directly (1):
- CAGL0K06325g: acts upstream of or within, IEA
